# 2-acylglycerol O-acyltransferase activity

Organism: Bos taurus
Source: Gene Ontology annotations
Aspect: molecular function
Evidence codes: IEA electronic annotation; ISS sequence or structural similarity

Catalysis of the reaction: acyl-CoA + 2-acylglycerol = CoA + diacylglycerol.

Genes annotated directly (2):
- DGAT2 (diacylglycerol O-acyltransferase 2): enables, ISS; IEA
- TMEM68 (transmembrane protein 68): enables, IEA; ISS

Genes annotated directly: enables, IEA (4):
- DGAT1 (diacylglycerol O-acyltransferase 1)
- LOC618076 (2-acylglycerol O-acyltransferase 3)
- LPGAT1 (lysophosphatidylglycerol acyltransferase 1)
- MOGAT1 (monoacylglycerol O-acyltransferase 1)

Identifier: GO:0003846
Parent terms: is a acylglycerol O-acyltransferase activity
